L-methionine (S)-S-oxide reductase activity
Schizosaccharomyces pombe, Gene Ontology annotations

Catalysis of the reaction: [thioredoxin]-disulfide + L-methionine + H2O = L-methionine (S)-S-oxide + [thioredoxin]-dithiol.

Identifier: GO:0033744
Synonyms: methionine-S-oxide reductase activity
Parent terms: is a oxidoreductase activity, acting on a sulfur group of donors, disulfide as acceptor
Aspect: molecular function
Evidence codes: IBA biological aspect of ancestor; IEA electronic annotation; IMP mutant phenotype

Genes annotated directly (1):
- mxr1 (peptide methionine sulfoxide reductase): enables, IMP (part of toxic metabolite repair) PMID:24118096; IBA; IEA
